# infantile onset multisystem autoimmune disease 1

Organism: Caenorhabditis elegans
Source: Alliance of Genome Resources disease annotations
Evidence codes: IEA electronic annotation

An infantile onset multisystem autoimmune disease characterized by early childhood onset of a spectrum of autoimmune disorders affecting multiple organs that has material basis in heterozygous gain of function mutation in the STAT3 gene on chromosome 17q21.

Associated genes (1):
- sta-1 (Signal transducer and activator of transcription 1): implicated via orthology, IEA based on STAT3 (Hsa)

Identifier: DOID:0061160
Synonyms: ADMIO1; STAT3-related early-onset multisystem autoimmune disease
Parent terms: is a autosomal dominant disease; is a infantile onset multisystem autoimmune disease
